# negative regulation of antimicrobial humoral response

Organism: Drosophila melanogaster
Source: Gene Ontology annotations
Aspect: biological process
Evidence codes: IGI genetic interaction; IMP mutant phenotype

Any process that stops, prevents, or reduces the frequency, rate, or extent of an antimicrobial humoral response.

Genes annotated directly (5):
- CG18262 (uncharacterized protein): involved in, IMP PMID:38762126
- p38a (p38a MAP kinase): involved in, IMP PMID:9584193
- Jra (Jun-related antigen): involved in, IGI with Rel PMID:17803358; IMP PMID:17803358
- Stat92E (Signal-transducer and activator of transcription protein at 92E): involved in, IGI with Rel PMID:17803358; IMP PMID:17803358
- Dsp1 (Dorsal switch protein 1): involved in, IGI with Rel PMID:17803358; IMP PMID:17803358

Further genes annotated to more specific terms (19):
asRNA:CR11538 cact casp Cul1 dnr1 mir-964 mir-981 mir-9a nub PGRP-LB PGRP-SC1a PGRP-SC1b PGRP-SC2 puf scny SkpA slmb Spn42Dd Usp2

Identifier: GO:0008348
Synonyms: attenuation of antimicrobial humoral response; down regulation of antimicrobial humoral response; down-regulation of antimicrobial humoral response; downregulation of antimicrobial humoral response
Parent terms: is a regulation of antimicrobial humoral response; is a negative regulation of response to biotic stimulus; is a negative regulation of humoral immune response; is a negative regulation of defense response; is a negative regulation of response to external stimulus
Regulates: negatively regulates antimicrobial humoral response
Child terms with annotated genes: negative regulation of antimicrobial peptide production (19)
